# negative regulation of cell migration (GO:0030336)

Organism: Rattus norvegicus
Source: miEAA, GO Annotations indirect mature

microRNAs (25):
- rno-miR-1-3p
- rno-miR-132-3p
- rno-miR-133a-5p
- rno-miR-135a-5p
- rno-miR-144-3p
- rno-miR-146a-5p
- rno-miR-146b-5p
- rno-miR-15b-5p
- rno-miR-16-5p
- rno-miR-182
- rno-miR-208a-3p
- rno-miR-21-3p
- rno-miR-21-5p
- rno-miR-212-3p
- rno-miR-216a-5p
- rno-miR-26a-5p
- rno-miR-26b-5p
- rno-miR-293-5p
- rno-miR-29c-3p
- rno-miR-338-3p
- rno-miR-34a-5p
- rno-miR-351-5p
- rno-miR-652-3p
- rno-miR-93-5p
- rno-miR-96-5p
